# P1(WBbt:0006770)

Organism: Caenorhabditis elegans
Source: WormEnrichr library Anatomic Associations WormBase 2018
Set type: genes associated with an anatomical structure

Genes (30):
- psa-3 (Transcriptional coregulator psa-3)
- nhr-25 (Nuclear hormone receptor family member nhr-25)
- vab-15 (Homeobox protein vab-15)
- unc-6 (Netrin unc-6)
- unc-83 (KASH domain-containing protein;Nuclear migration protein unc-83)
- dpy-19 (C-mannosyltransferase dpy-19)
- lin-39 (Homeobox protein lin-39)
- egl-18 (Putative transcription factor egl-18)
- ref-2 (Zinc finger transcription factor ref-2)
- hlh-3 (Helix-loop-helix protein 3)
- plx-1 (Sema domain-containing protein)
- qua-1 (Protein qua-1)
- lpr-1 (Lipocalin domain-containing protein;Lipocln_cytosolic_FA-bd_dom domain-containing protein)
- daf-12 (Nuclear hormone receptor HR3;Nuclear hormone receptor family member daf-12)
- dpy-7 (Cuticle collagen dpy-7)
- ceh-20 (Homeobox protein ceh-20)
- unc-73 (CRAL-TRIO domain-containing protein;DH domain-containing protein;Rho guanine nucleotide exchange factor 26;Triple functional domain protein)
- elt-3 (Transcription factor elt-3)
- ets-4 (Transcription factor ets-4)
- nhr-40 (Nuclear hormone receptor family member nhr-40)
- let-502 (Rho-associated protein kinase let-502)
- cye-1 (G1/S-specific cyclin-E)
- apr-1 (Adenomatous polyposis coli protein;Adenomatous polyposis coli protein-related protein 1)
- let-70 (Ubiquitin-conjugating enzyme E2 2)
- unc-40 (Netrin receptor unc-40)
- pax-3 (Paired box protein 3 homolog)
- hbl-1 (C2H2-type domain-containing protein;Hunchback-like protein)
- mcm-4 (DNA replication licensing factor mcm-4)
- cul-2 (Cullin-2)
- daf-3 (Smad protein daf-3)
